# neuronal ceroid lipofuscinosis 6A

Organism: Danio rerio
Source: Alliance of Genome Resources disease annotations
Evidence codes: IEA electronic annotation

A neuronal ceroid lipofuscinosis that is characterized by progressive decline of neurologic function, including visual deterioration in most, cognitive impairment, loss of motor function, and seizures and has material basis in homozygous mutation in the CLN6 gene on chromosome 15q21-q23.

Associated genes (2):
- cln6b (CLN6 transmembrane ER protein b): implicated via orthology, IEA based on CLN6 (Hsa), Cln6 (Mmu)
- cln6a (CLN6 transmembrane ER protein a): implicated via orthology, IEA based on CLN6 (Hsa), Cln6 (Mmu)

Identifier: DOID:0110729
Synonyms: CLN6; CLN6A; neuronal ceroid lipofuscinosis 6; neuronal ceroid lipofuscinosis 6 variable age of onset
Parent terms: is a autosomal recessive disease; is a neuronal ceroid lipofuscinosis
